Organism: Mus musculus
Source: CellMarker 2.0
Tissue: Blood
Condition: Leukemia

Marker genes (1):
- Tfrc (transferrin receptor): reported as CD71; experiment (PMID 34078881)

Cell type: Erythroid cell, Blood, Leukemia
Cell Ontology: CL:0000232
Papers: Gata2-L359V impairs primitive and definitive hematopoiesis and blocks cell differentiation in murine chronic myelogenous leukemia model. Cell death & disease 2021 (PMID 34078881)
